Organism: Homo sapiens
Source: Harmonizome dataset CCLE Cell Line Gene CNV Profiles
Set type: cell line
Association: gene-cell line associations by copy number variation of gene across cell lines
Measurement: copy number variation by microarray

High copy number (7):
- LINGO2 (leucine rich repeat and Ig domain containing 2)
- ZC3H18 (zinc finger CCCH-type containing 18)
- LPA (lipoprotein(a))
- PIK3R3 (phosphoinositide-3-kinase regulatory subunit 3)
- BICD1 (BICD cargo adaptor 1)
- H2BW2 (H2B.W histone 2)
- H2BW1 (H2B.W histone 1)

Low copy number (22):
- LPGAT1 (lysophosphatidylglycerol acyltransferase 1)
- FAM234B (family with sequence similarity 234 member B)
- FCGBP (Fc gamma binding protein)
- USP10 (ubiquitin specific peptidase 10)
- ZNF443 (zinc finger protein 443)
- STRC (stereocilin)
- CHN2 (chimerin 2)
- GRXCR1 (glutaredoxin and cysteine rich domain containing 1)
- JAK2 (Janus kinase 2)
- ZNF578 (zinc finger protein 578)
- TERT (telomerase reverse transcriptase)
- TRIP13 (thyroid hormone receptor interactor 13)
- QTGAL (queuosine-tRNA galactosyltransferase)
- SPSB1 (splA/ryanodine receptor domain and SOCS box containing 1)
- LOC340357
- CCDC158 (coiled-coil domain containing 158)
- ARHGAP24 (Rho GTPase activating protein 24)
- MOB2 (MOB kinase activator 2)
- TMEM236 (transmembrane protein 236)
- MIR511 (microRNA 511)
- MRC1 (mannose receptor C-type 1)
- ERBB4 (erb-b2 receptor tyrosine kinase 4)

Gene list: HS839T
